# Central memory CD4+ T cell, Peripheral blood

Organism: Homo sapiens
Source: CellMarker 2.0
Tissue: Peripheral blood
Condition: normal

Marker genes (5):
- CCR7 (C-C motif chemokine receptor 7): experiment (PMID 34594342)
- CD3: experiment (PMID 34594342)
- CD4 (CD4 molecule): experiment (PMID 34594342)
- CD45RO: experiment (PMID 34594342)
- CD69 (CD69 molecule): experiment (PMID 34385315)

Papers: Effects of sex and aging on the immune cell landscape as assessed by single-cell transcriptomic analysis. Proceedings of the National Academy of Sciences of the United States of America 2021 (PMID 34385315) | Differential DNA Damage Response of Peripheral Blood Lymphocyte Populations. Frontiers in immunology 2021 (PMID 34594342)
